# ESC/E(Z) complex

Organism: Homo sapiens
Source: Gene Ontology annotations
Aspect: cellular component
Evidence codes: IBA biological aspect of ancestor; IDA direct assay; IEA electronic annotation; IMP mutant phenotype; IPI physical interaction; ISS sequence or structural similarity; NAS non-traceable author statement

A multimeric protein complex that can methylate lysine-27 and lysine-9 residues of histone H3. In Drosophila the core subunits of the complex include ESC, E(Z), CAF1 (NURF-55) and SU(Z)12. In mammals the core subunits of the complex include EED, EZH2, SUZ12 and RBBP4.

Genes annotated directly (17):
- AEBP2 (AE binding protein 2): part of, IDA PMID:20075857; IPI PMID:29348366; IPI PMID:33514705; IBA; 1 more
- DNMT3L (DNA methyltransferase 3 like): colocalizes with, ISS; IEA
- EED (embryonic ectoderm development): part of, IDA PMID:15385962; IDA PMID:20075857; IDA PMID:23104054; IDA PMID:23273982; 5 more
- EPOP (elongin BC and polycomb repressive complex 2 associated protein): colocalizes with, IEA | part of, NAS PMID:35800061
- EZH1 (enhancer of zeste 1 polycomb repressive complex 2 subunit): part of, IDA PMID:20075857; IPI PMID:33514705; NAS PMID:35800061; IBA; 1 more
- EZH2 (enhancer of zeste 2 polycomb repressive complex 2 subunit): part of, IDA PMID:15385962; IDA PMID:20075857; IDA PMID:23104054; IDA PMID:23273982; 5 more
- HDAC2 (histone deacetylase 2): part of, IDA PMID:20075857
- JARID2 (jumonji and AT-rich interaction domain containing 2): part of, IPI PMID:29348366; IPI PMID:33514705; IEA
- LCOR (ligand dependent nuclear receptor corepressor): part of, NAS PMID:35800061
- MTF2 (metal response element binding transcription factor 2): colocalizes with, ISS; IEA | part of, NAS PMID:35800061
- PHF1 (PHD finger protein 1): part of, IDA PMID:23273982; NAS PMID:35800061; IEA
- PHF19 (PHD finger protein 19): colocalizes with, IEA | part of, IDA PMID:23104054; NAS PMID:35800061; IEA
- RBBP4 (RB binding protein 4, chromatin remodeling factor): part of, IDA PMID:20075857; IDA PMID:23104054; IDA PMID:23273982; IPI PMID:29348366; 4 more
- RBBP7 (RB binding protein 7, chromatin remodeling factor): part of, IDA PMID:20075857; IDA PMID:23104054; IDA PMID:23273982; NAS PMID:35800061; 2 more
- SIRT1 (sirtuin 1): colocalizes with, IDA PMID:15684044
- SUZ12 (SUZ12 polycomb repressive complex 2 subunit): part of, IMP PMID:15385962; IDA PMID:20075857; IDA PMID:23104054; IDA PMID:23273982; 5 more
- TRIM37 (tripartite motif containing 37): colocalizes with, IDA PMID:25470042

Identifier: GO:0035098
Synonyms: Extra Sex Combs/Enhancer of Zeste complex; polycomb repressive complex 2; PRC2 complex
Parent terms: is a PcG protein complex; is a histone methyltransferase complex
